Organism: Homo sapiens
Source: Orphanet rare diseases and associated genes

Associated genes (1):
- KIF14 (kinesin family member 14): disease-causing germline mutation(s) (loss of function), PMID:24128419

Disease: Lethal fetal cerebrorenogenitourinary agenesis/hypoplasia syndrome
Lethal fetal cerebrorenogenitourinary agenesis/hypoplasia syndrome is a rare, genetic developmental defect during embryogenesis malformation syndrome characterized by intrauterine growth restriction, flexion arthrogryposis of all joints, severe microcephaly, renal cystic dysplasia/agenesis/hypoplasia and complex malformations of the brain (cerebral and cerebellar hypoplasia, vermis, corpus callosum and/or occipital lobe agenesis, with or without arhinencephaly), as well as of the genitourinary tract (ureteral agenesis/hypoplasia, uterine hypoplasia and/or vaginal atresia), leading to fetal demise.
Identifier: ORPHA:439897
Parent terms: is a Syndrome with a cerebellar malformation as a major feature; is a Syndrome with microcephaly as a major feature; is a Arthrogryposis multiplex congenita; is a Syndromic urogenital tract malformation; is a Syndromic renal or urinary tract malformation; is a Genetic syndrome with a cerebellar malformation as a major feature; is a Renal ciliopathy
